# patent ductus arteriosus

Organism: Xenopus laevis
Source: Alliance of Genome Resources disease annotations
Evidence codes: IEA electronic annotation

A congenital heart defect characterized by the persistent opening of fetal DUCTUS ARTERIOSUS that connects the PULMONARY ARTERY to the descending aorta (AORTA, DESCENDING) allowing unoxygenated blood to bypass the lung and flow to the PLACENTA. Normally, the ductus is closed shortly after birth.

Associated genes (7):
- myh11.L (myosin heavy chain 11 L homeolog): implicated via orthology, IEA based on MYH11 (Hsa)
- myh11.S (myosin heavy chain 11 S homeolog): implicated via orthology, IEA based on MYH11 (Hsa)
- prdm6.L (PR domain 6 L homeolog): implicated via orthology, IEA based on PRDM6 (Hsa)
- prdm6.S (PR domain 6 S homeolog): implicated via orthology, IEA based on PRDM6 (Hsa)
- ptgis.L (prostaglandin I2 (prostacyclin) synthase L homeolog): implicated via orthology, IEA based on PTGIS (Hsa)
- tfap2b.L (transcription factor AP-2 beta L homeolog): implicated via orthology, IEA based on TFAP2B (Hsa)
- tfap2b.S (transcription factor AP-2 beta S homeolog): implicated via orthology, IEA based on TFAP2B (Hsa)

Further genes annotated to more specific terms (2):
- slc25a24.L (solute carrier family 25 member 24 L homeolog)
- slc25a24.S (solute carrier family 25 member 24 S homeolog)

Identifier: DOID:13832
Synonyms: patency of the ductus arteriosus; PATENT DUCTUS ARTERIOSUS 1; patent ductus arteriosus familial; patent ductus botalli; PDA; PDA1
Parent terms: is a congenital heart disease
Child terms with annotated genes: Fontaine progeroid syndrome (2); Char syndrome (2)
